Organism: Pseudomonas aeruginosa PAO1
Source: Gene Ontology annotations
Aspect: biological process
Evidence codes: IBA biological aspect of ancestor

Genes annotated directly (1):
- spoOJ (chromosome partitioning protein): involved in, IBA

GO term: positive regulation of sporulation resulting in formation of a cellular spore
Any process that activates or increases the frequency, rate or extent of sporulation.
Identifier: GO:0045881
Synonyms: up regulation of sporulation; up-regulation of sporulation; upregulation of sporulation
Parent terms: is a regulation of sporulation resulting in formation of a cellular spore; is a positive regulation of sporulation
Regulates: positively regulates sporulation resulting in formation of a cellular spore
